interleukin-23 receptor activity (GO:0042020)
Homo sapiens, miEAA, GO Annotations indirect mature

microRNAs (22):
hsa-miR-125a-3p, hsa-miR-130a-3p, hsa-miR-130b-3p, hsa-miR-148a-3p, hsa-miR-148b-3p, hsa-miR-152-3p, hsa-miR-216a-5p, hsa-miR-301a-3p, hsa-miR-301b-3p, hsa-miR-3666, hsa-miR-378a-5p, hsa-miR-3934-5p, hsa-miR-4295, hsa-miR-454-3p, hsa-miR-4777-3p, hsa-miR-640, hsa-miR-6736-3p, hsa-miR-6787-3p, hsa-miR-6790-3p, hsa-miR-6821-3p, hsa-miR-6854-5p, hsa-miR-764
